Gene set: FIS1
Species: Homo sapiens
Database: Harmonizome dataset Pathway Commons Protein-Protein Interactions
Description: fission 1 (mitochondrial outer membrane) homolog (S. cerevisiae). The balance between fission and fusion regulates the morphology of mitochondria. TTC11 is a component of a mitochondrial complex that promotes mitochondrial fission (James et al., 2003 [PubMed 12783892]).[supplied by OMIM, Mar 2008] (NCBI Entrez Gene Database, 51024)
Link: http://www.ncbi.nlm.nih.gov/gene/51024
Set type: interacting protein
Association: protein-protein associations from low-throughput or high-throughput protein-protein interaction data
Measurement: association by data aggregation

Genes (399):
INPP4B, ACTB, KRT19, GIPC1, NOD2, HADHB, CDC73, CAD, PRPF8, SNRPE, CEP55, COPA, DTD1, HNRNPA1, PRPF19, YBX3, MSANTD4, RAB23, MYH9, TUBB3, SNRPA, VKORC1, HOXA9, SEC24B, PSMD6,
RAB1A, RPL35A, MTHFD1, PRKN, HSP90AB1, CS, TRIM33, ACAA1, UPF1, UGDH, FASN, WDR41, CNOT12, SF3B1, MAZ, ZNF768, LRRK2, TRIP11, RPL31, HSPE1, PLS3, HOXB9, MDH2, CHAF1A, PPIL1,
TFCP2, TUBA1C, SF3B5, IQGAP1, PDIA4, RPL38, GSTP1, VAT1, SSBP1, GCN1, HDHD5, PFKP, ARL1, ACTN4, G6PD, RNPC3, PFN1, ALDOC, UPF2, KRT8, ASNS, SEC23A, EIF4G3, RAN, CASP8,
UBA52, MARCHF5, CPSF6, HOXC8, RPRD1A, IDH1, EEF1A1, PSMB2, CUL2, TERF2, SYNCRIP, PUS1, TUBB, ASF1A, CDC23, TP53, SMARCB1, TUBA1A, MED30, TRIM25, PRMT1, CDK5, ZNFX1, ANP32A, TPI1,
ARCN1, PCK2, PSMC6, ABCF1, OPA1, POLR2A, CTSD, RAC3, DYNLL2, FLYWCH1, SEC16A, PEX11G, BET1, BACH1, HSPD1, TIMM44, ALYREF, NPEPPS, MARK2, TNPO1, UBE2L3, PRPF31, TNPO2, ARPC4, GATAD2A,
RPS7, SLC3A2, PKLR, ACTR1A, P4HB, CCDC59, DNAJC9, CTPS1, MYL12A, HADHA, PHGDH, TBC1D15, GARS1, MKI67, DHX9, ZMAT5, HSPB1, RPLP0, TAF15, ACTC1, ARL8B, NUMA1, SERPINE1, TOMM40, SACK1D,
RPL18, LDHA, PPP2R2D, NUP50, H1-3, GOT1, KPNB1, RAE1, YWHAB, TIA1, CNDP2, PEX11B, PEX5, KYNU, NME2, SARS1, THOC2, KRT77, HSD17B4, RACK1, HSPA8, RPS14, HSPA9, PLCB3, PRC1,
PABPC1, SNX3, ABAT, RAB10, COPG1, COA5, SKA3, NUP155, AARS1, TMX1, ANP32B, CREB3, DDX3X, DAGLB, CDC42, JUP, YIPF1, RABAC1, TUBB4B, RPS11, SEPTIN9, PDIA3, RPS25, TRAP1, HSPA5,
BCAP31, XRCC6, AHNAK, ASH2L, PDCD7, OXSR1, ATP5F1B, PRKAR2A, GPI, MAP7D2, AP3D1, PRDX6, RPS16, NEFM, CTTN, SNRNP35, GANAB, APEX1, COX5B, HMGB1, RPS10, ETFA, FLNB, PEX11A, HIKESHI,
DHX29, CLTC, TUBA1B, NHERF1, XPO1, A2M, RCBTB1, PRDX1, RAB7A, KRT10, TAGLN2, GDAP1, RAB8B, TUBB2A, YBX1, ACTN1, TNRC6C, PKM, RPS19BP1, SYNE1, SPTAN1, DCPH1, HOXC9, HSPA1B, NSDHL,
HSP90AA1, COL1A1, EZR, DES, GNL3L, FERMT2, RUVBL1, CDK2, MED8, SRI, ANXA2, DNAJA2, IPO5, BCAS2, ARF1, EEF1G, LDHB, SHMT2, OTUB1, VCP, YWHAZ, MSX1, CFL1, IPO7, PRDX2,
CUL3, GTF3C4, C1orf35, FLNA, BCL7C, UBC, ACAD9, CLTCL1, SMARCA5, SRP19, NCOR1, TPM1, HMMR, RPS2, HSPH1, RPL30, TF, PTBP3, ACO2, TKT, PGM2, RPS24, CDV3, PGK1, YWHAE,
CAND1, ABL1, RPS4X, RBM39, TOPBP1, KRT18, XPO5, NME1, VCL, RPS19, WDR1, MED14, MOGS, GTSE1, HNRNPK, TUBB1, FKBP1A, WDR48, GAPDH, BZW1, RPS28, TUBA3C, PSMA5, MARCKS, TXN,
TRIM28, DYNC1H1, HUWE1, CELF2, LSM2, MYL6, GSN, ARHGAP1, PRXL2A, ATP2A2, SNAP29, CCT7, PYGB, TARDBP, NOS3, ENO1, PDCD6, HEBP2, CLASP1, SSRP1, RBFOX2, SIN3A, TMED10, XRCC5, DNM1L,
ANAPC10, PSMC1, TMPO, PFKL, LENG1, EIF4A1, YKT6, RTCB, ECPAS, IDH2, ATIC, ACLY, CSE1L, NACA, DAZAP1, SEC22B, RAP2C, PRKDC, FIP1L1, NPM1, RER1, PRDX3, KLF16, VPS45, HNRNPA2B1,
RPS27, CLIC1, GFAP, ALDOA, PCBP1, MZT2B, NIF3L1, DSP, PSMA7, PSMD2, EEF1A2, ESS2, MYH10, ESYT1, RPL11, IER3IP1, EEF2, LSM14A, HYOU1, HSP90B1, HEY1, CAMSAP3, AP3B1, MCM5
